GO term: flavin-dependent sulfhydryl oxidase activity
Species: Macaca mulatta
Database: Gene Ontology annotations
Description: Catalysis of the reaction: [protein]-dithiol + O2 = [protein]-disulfide + H2O2 using FAD as a cofactor, leading to formation of disulfide bridges in proteins.
Identifier: GO:0016971
Synonyms: flavin-linked sulfhydryl oxidase activity
Parent terms: is a protein-disulfide reductase activity; is a thiol oxidase activity
Aspect: molecular function
Evidence codes: IBA biological aspect of ancestor; IEA electronic annotation

Genes annotated directly (3):
- GFER (growth factor, augmenter of liver regeneration): enables, IBA; IEA
- QSOX1 (quiescin sulfhydryl oxidase 1): enables, IBA; IEA
- QSOX2 (quiescin sulfhydryl oxidase 2): enables, IBA; IEA
